Disease: congenital hydrocephalus 3
Species: Rattus norvegicus
Database: Alliance of Genome Resources disease annotations
Description: A congenital hydrocephalus that has material basis in homozygous mutation in the WDR81 gene on chromosome 17p13.
Identifier: DOID:0070684
Synonyms: Congenital Hydrocephalus 3, with Brain Anomalies; HYC3; HYDROCEPHALUS, NONSYNDROMIC, AUTOSOMAL RECESSIVE 3
Parent terms: is a autosomal recessive disease; is a congenital hydrocephalus
Evidence codes: IEA electronic annotation

Associated genes (1):
- Wdr81 (WD repeat domain 81): implicated via orthology, IEA based on WDR81 (Hsa)
